Organism: Homo sapiens
Source: HumanCyc, ConsensusPathDB

Genes (2):
- GPT (glutamic--pyruvic transaminase)
- GPT2 (glutamic--pyruvic transaminase 2)

Pathway: alanine biosynthesis/degradation
